Set: Basal cell carcinoma infundibulocystic
Species: Homo sapiens
Database: Enrichr library Rare Diseases AutoRIF Gene Lists
Set type: genes associated with a disease
Resource: https://amp.pharm.mssm.edu/geneshot/

Genes (11):
BCR, C3, CD34, CD63, CD68, CEACAM5, CYLD, KRT20, PHLDA1, PTCH1, SUFU
